GO term: regulation of organohalogen metabolic process
Species: Escherichia coli K-12
Database: Gene Ontology annotations
Description: Any process that modulates the rate, frequency or extent of the chemical reactions and pathways involving organohalogen compounds, as carried out by individual cells.
Identifier: GO:0090347
Parent terms: is a regulation of metabolic process
Regulates: regulates organohalogen metabolic process
Aspect: biological process
Evidence codes: IEP expression pattern

Genes annotated directly (1):
- rclR (DNA-binding transcriptional activator RclR): acts upstream of or within, IEP PMID:24078635
